# hyperlysinemia pathway

Organism: Rattus norvegicus
Source: Rat Genome Database Pathway Ontology annotations
Evidence codes: ISO sequence orthology

A group of inherited disorders resulting from alterations in the lysine metabolic pathway.

Genes annotated directly: ISO from SMPDB (13):
Slc25a2, Aldh7a1, Echs1, Pipox, Dhtkd1, Slc7a2, Dlst, Acat1, Dld, Aadat, Aass, Hadh, Gcdh

Identifier: PW:0001936
Synonyms: hyperlysinemia disease pathway
Parent terms: is a inborn error of amino acid metabolism pathway; is a inborn error of brain metabolic pathway
Child terms with annotated genes: saccharopinuria pathway (13)
